Organism: Homo sapiens
Source: miEAA, miRTarBase mature

microRNAs (51):
hsa-miR-10a-5p, hsa-miR-10b-5p, hsa-miR-1180-3p, hsa-miR-1237-5p, hsa-miR-1252-5p, hsa-miR-137-3p, hsa-miR-16-5p, hsa-miR-186-5p, hsa-miR-1914-3p, hsa-miR-193b-3p, hsa-miR-2054, hsa-miR-25-3p, hsa-miR-30a-3p, hsa-miR-30a-5p, hsa-miR-30d-3p, hsa-miR-30e-3p, hsa-miR-3150b-3p, hsa-miR-3160-3p, hsa-miR-3184-5p, hsa-miR-32-5p, hsa-miR-363-3p, hsa-miR-367-3p, hsa-miR-3691-3p, hsa-miR-423-5p, hsa-miR-4328,
hsa-miR-4451, hsa-miR-4488, hsa-miR-4653-3p, hsa-miR-4666b, hsa-miR-4689, hsa-miR-4697-5p, hsa-miR-4704-5p, hsa-miR-4784, hsa-miR-5011-3p, hsa-miR-5194, hsa-miR-548e-5p, hsa-miR-554, hsa-miR-6076, hsa-miR-627-3p, hsa-miR-660-5p, hsa-miR-6734-5p, hsa-miR-6738-5p, hsa-miR-6797-3p, hsa-miR-6805-5p, hsa-miR-6850-3p, hsa-miR-6858-5p, hsa-miR-7160-5p, hsa-miR-8060, hsa-miR-8068, hsa-miR-92a-3p,
hsa-miR-92b-3p

microRNA set: EIF1
